microRNA set: NONMMUG004314
Species: Mus musculus
Database: miEAA, NPInter mature

microRNAs (19):
mmu-miR-1249-3p, mmu-miR-129-2-3p, mmu-miR-194-5p, mmu-miR-204-5p, mmu-miR-205-5p, mmu-miR-211-5p, mmu-miR-301b-3p, mmu-miR-30a-5p, mmu-miR-30b-5p, mmu-miR-30c-5p, mmu-miR-30d-5p, mmu-miR-30e-5p, mmu-miR-384-3p, mmu-miR-409-3p, mmu-miR-6341, mmu-miR-670-3p, mmu-miR-7061-3p, mmu-miR-7670-3p, mmu-miR-802-5p
